hsa-miR-221-3p (part 2 of 3)
Homo sapiens, DIANA-TarBase v9

Targets supported by HITS-CLIP, continued:
MRFAP1L1, HABP4, DCLRE1A, ARMCX3, MSL2, KCNA5, TRIM23, PHF2, CAMK1G, YEATS4, ST8SIA2, SKIL, POLR3H, GPX3, PTGES3, DOCK7, ST18, FAM168A, NSF, RSBN1L, ARAF, ZNF419, SNAPC3, NCAM2, RWDD3,
CCDC32, ZNF793, TCTA, GSPT2, ARMC1, MESD, ATXN7, KCNH3, ITCH, NUP210L, INO80B, P2RY1, KCTD20, DPF3, TMEM164, VANGL1, SYNJ2, SUMF2, ZNF528, PEG3, RIOK3, ALDH9A1, UNC119B, ATP8B1, VSTM2B,
RECQL, GADD45A, ENSG00000285779, ARHGEF4, MKKS, PRKAR2A, PIK3CB, ZNF674, KLHDC10, EXOC5, PPP1R13B, PCYOX1L, NPDC1, GRID2, GLB1L2, C1orf74, SLC7A14, GID8, TLN2, MTCL2, OSBPL1A, PARP2, KIFC1, IFT80, SFMBT1,
INO80B-WBP1, LRRC4C, DCLK3, LRRC8D, DROSHA, CEP57L1, R3HDM1, EVI5L, EDNRB, ITM2B, MAP3K6, ENSG00000286239, SLAIN1, PLP1, P4HTM, DPP4, FAF2, C1QTNF4, TRIB3, RIC8A, FLI1, PERP, ELK1, RYR3, ZNF180,
SLC37A3, GSDMD, ENSG00000273259, DTWD1, CLCN4, SEMA3G, SRBD1, ALG14, TEX15, BRAF, QNG1, THAP1, ZNF639, ENSG00000288637, RNF115, SPATS2L, RPP14, TCEAL9, NLGN1, SCAI, SLC35D2-HSD17B3, PTCHD1, CD300A, ZNF620, SLCO1A2,
KLHL21, MEX3A, ECHDC1, DPP6, FGF1, DUSP2, ENSG00000288894, SESTD1, HSPD1, AKIP1, BCAS3, DMD, CD200, QARS1, HDAC8, TSPAN5, NAB1, ATG4D, BCORL1, ZNF331, ENSG00000290315, MMP16, MSANTD3-TMEFF1, FAM204A, NMNAT2,
UPF1, APOL1, WWP1, MBD3, GFPT1, LPIN1, ACSL1, SERPINA3, SLC40A1, CDS1, UAP1, ABHD16A, KBTBD11, PDE5A, ZFYVE9, ZNF17, SCG2, SLC17A5, CETN3, NDUFA8, HADHB, GABRB3, LARP4B, IGSF9B, TRIP12,
RNFT2, PCLO, TAF4, ENSG00000284057, NCOR2, AFF2, CABP7, ARL14EP, HERPUD1, TENM3, SCN2A, TOM1L1, TTF2, TMEM185B, SHB, APOOL, MEIS1, NEDD4L, IRF8, HEY1, PITRM1, ACP1, MAOB, L3MBTL1, ARPC4-TTLL3,
SNX17, AUP1, CAPZA1, ENSG00000288640, ENSG00000273398, TATDN3, WDR19, NOA1, AURKAIP1, CREB3L4, CDH2, CARS1, NT5E, ACVR2A, ZMYM5, PRRT2, MRPS33, CYRIB, FOXK1, MCOLN1, ZNF92, MYO19, EFTUD2, SCYL3, ALDOC,
ENSG00000268279, AIG1, NOP9, CENPM, MOGS, MRPS7, CADM3, SRD5A3, ENSG00000288710, TSTD2, TRIM62, FBXO41, PITPNB, PCSK2, PTPRB, HYAL2, ACTR10, ENSG00000284431, FZD6, ENSG00000290230, ATP8A1, CRLS1, RBM3, OLFML2B, LIFR,
BBX, VPS53, LDLRAD4, MAP3K2, TASOR, STMN4, SH3GL3, ZNF354C, MORF4L2, PCDHGB6, SH3BGRL, TRAPPC11, KCNK9, MON2, RYBP, PTPN1, HCN1, CCDC150, PKP4, BSDC1, DCHS2, TSC22D3, RSC1A1, FST, MARCHF7,
METAP1, GFAP, SLCO4A1, CHMP7, CDC37L1, PLRG1, TCTN3, XPOT, HIVEP2, RELL1, ENSG00000282218, FOXO1, MKNK1, DNAJC7, PDK1, SENP6, EIF3M, RHOBTB3, PIK3R2, PHAX, MTG1, NRARP, IFI44L, DGKE, OGFRL1,
RNFT1, ERMAP, DCAF11, CIRBP, SPOPL, CARNS1, DACH1, TBC1D23, RORB, PRAG1, PI4KB, ARHGEF37, SMIM12, PTGR1, BDH2, UBE2D4, SLC43A2, SEL1L, NABP1, KPNA4, MIDEAS, GPR137B, WASF1, CA12, LIPT1,
MRPL48, CUL2, NUP50, SH3RF1, SUCLG2, ADAMTS12, ZNF257, PCDHGA3, PSG4, THRB, CLCC1, B4GALT6, SHPK, ENSG00000287856, GPRASP2, SLC7A11, SPHK1, HEATR1, CREM, AP3B1, PWWP2B, LUC7L, RAB3C, MYLK, TMED8,
COG6, FAT2, LAMA5, ZNF382, ZNF729, AHCYL1, LRRC3B, TOM1L2, MEST, ENY2, AGFG2, FAM219A, MAGED2, GMPS, POLR3D, ZNF625-ZNF20, ASAP3, ZNF564, CSTF3, GRIK3, HPS3, FRMD8, MMACHC, ZNF723, GPR158,
PIK3C2B, RXFP3, MADD, UBFD1, SRL, GRM5, PCDHGC5, USP9X, BLOC1S5-TXNDC5, PIK3R4, ZFP3, MFSD8, MAP7, CAMK2A, GALNT6, ACO2, PDZRN4, MTUS2, MSH3, NQO2, LARS1, TCEAL1, EPB41L1, SLC17A6, ATG2B,
GRIN1, VPS37A, RAP1GDS1, PANK1, BCAS2, TRPC4, BMAL1, DDI2, JAG1, CFDP1, ZNF429, ELMO3, N4BP2, USP16, FEM1B, EDEM1, TIAL1, KANSL3, INPP5J, RFX6, ZNF334, CENPK, TF, FZD3, ZNF560,
PECAM1, NUP214, MAPKAPK3, EIF2S3B, PLAA, CHPT1, ERF, PEX1, ARHGEF17, CCSER1, KATNAL1, SLC25A18, HEATR5B, SPRED1, ANKRD44, ALB, TUBA1A, PPP2R5E, EHD2, CRACD, MYL1, GIT1, MAMLD1, GDPD1, SLC2A3,
ELOVL2, BAP1, ENSG00000256500, CZIB, RNF103, ARL4A, TBC1D20, ZNF597, ZNF280D, PPM1K, CHKA, BRD8, ADAP1, RNF214, PDLIM5, BACE2, ATP6V1A, PSMD11, MSH4, C2orf68, RAB33B, EML6, STK4, EML2, ATP6V0A1,
SPAST, HLTF, KBTBD8, CCKBR, KLHDC1, MRPL3, CHEK2, DNAJC10, TBR1, PDE4DIP, PCDH11Y, SLC30A1, GALR1, EIF3L, INTS6, SACM1L, SCIN, CPD, IL1RAPL1, NIT2, SPTB, P2RX4, ZNF626, ADH5, CX3CL1,
PRIMPOL, PIGQ, SLC25A4, RAB5B, PCDHA1, DELE1, ANKH, ZNF41, SELENOO, CXXC4, ADAMTS9, NVL, ARL8B, KCNMA1, PLCXD3, ENSG00000290318, RAB11FIP4, MED6, LLGL1, DNAAF11, IL13RA1, CNNM4, ANKRD27, RPF2, QTMAN,
ENSG00000285330, ARNT2, HMBS, IL6ST, ANGPT2, AP5M1, IL18R1, SCAF11, EIF4E, HMG20B, CYP2U1, COL1A2, CAB39, TMEM43, C2orf80, CEP120, LONRF3, PRKAB2, WIPF1, ABCF1, PPP1R3F, PCDHGA6, COX19, MEF2A, CLDN5,
RTL5, EOMES, TDRD5, SH3GLB1, ZDHHC21, RAPGEF4, TRMT13, DLG2, SYNGR3, ZNF32, ALG8, CLEC11A, DLG1, MARCHF2, WDR46, SGK3, FAXC, TMEM135, CDKAL1, KBTBD7, WLS, YPEL5, SYT11, DDX19A, ENSG00000286001,
HECW1, NPTXR, SLC35A5, HSPA14, MAP3K1, NBEAL1, GADD45GIP1, MIGA2, IRX3, CNR1, GFPT2, PRR14L, GTF3C2, CACNG8, FBXO36, NUDT5, ATP1B3, SYNCRIP, SV2B, KATNIP, ZCCHC7, HAUS2, PRP4K, PCP4L1, TRPM7,
ATRX, ZFYVE26, ZBTB26, CDH5, ARID3A, GCC2, ANK2, RIMKLB, NYNRIN, ZNF532, PHF10, XXYLT1, ENG, LNPEP, RASGRP3, NUSAP1, WDR41, GABRA1, TMTC3, RUSC1, EIF4G3, SPRYD3, RBM14, VPS36, ACSS2,
ZNF625, CDH7, NPTX1, BCL2, BCL2L2, GSTZ1, NT5C1A, DNAJC24, MAP1B, PIH1D1, SLC11A2, ANGEL1, EVI5, LNX1, TNPO3, TRIOBP, GRN, LAMA4, NT5C2, BMAL2, ZRANB1, NAP1L3, CADM2, ANKRA2, RPS2,
CCND2, YIF1B, VAT1L, ENSG00000285827, SMAD7, LIX1L, ZNF669, ZHX1, SLC1A4, GATAD2A, SCAMP3, CHST6, SPATA18, TLN1, DDHD1, SHPRH, EXOC6, PRKCG, GNB4, ZMIZ2, ARHGAP11A, CDCP1, PPP1R2, RNF10, TRPC1,
MFSD6, NIPA2, MVD, AKAP5, MEF2B, TTR, PTPRN, CCNC, IPCEF1, ETNPPL, SETDB2, PPM1D, ITGA2, MIOS, PAQR4, ZBTB7A, SPECC1L, RIMS2, ADCY3, CSNK1A1, WDR45, CMYA5, MPDZ, PDK4, PRRG1,
UXS1, POSTN, RNF14, SENP3, C2CD5, PLPP1, XIRP2, MCEE, SPOUT1, AHCYL2, CERK, TMEM214, LIMCH1, FGD6, YTHDC1, MAPK10, ZNF718, PRSS23, PHF20L1, EIF2B2, RABGAP1, ACBD3, ACSL4, ENSG00000262526, SEC24D,
KATNBL1, BTAF1, SOX6, GPRIN2, GTF2I, RUVBL1, PTTG1IP, STOML1, XK, SRGAP1, OSBPL2, FAM120C, NUP93, MYO18A, PPP1CB, PHF21A, ABCC8, THNSL2, IFT22, LRP3, USP8, PDE2A, TMEM132A, UGT8, ZNF75A,
MSANTD3, SEMA4C, CTBP1, ODF2, GEMIN5, FAM193A, UBE2NL, APOL2, ZDHHC16, TIMM17B, LZTS2, STARD4, TTBK2, RBX1, ARHGAP20, OPALIN, AKAP11, DNMT3A, PADI2, TMEM128, ZNF584, SUN1, DLC1, NKAPD1, TIFA,
BANP, CDC25B, ESRRG, PROX1, ZNF711, FLRT2, BKGD, SMIM14, PBX2, SHISAL1, NEK9, SDHAF4, PTPN13, APPL2, VMA21, NAP1L2, LRRTM4, MAST1, HMGCLL1, VPS4B, OGT, SNRPD1, RWDD2B, TOP2A, PAK5,
VPS11, RBM5, ZNF136, PPP3CB, CACNB4, ADARB1, CSRNP2, CMTM3, ZNF671, SEC13, CDK16, RNF216, PRUNE2, SFT2D2, ABHD18, CEP135, COPB2, FNDC7, CTAGE1, SVOP, DGAT2, BMP4, KIF5C, FGF14, ADGRG1,
SOD2, EXOC4, TMEM41B, EBF1, EDEM3, NBN, IL18BP, TRAK1, BCAT1, TMTC2, CDC42, DCHS1, KCNA3, KDM5A, SCN8A, EME2, GDAP1L1, CEP89, CLASP2, SLITRK5, SNX25, CLSTN2, DAGLB, NPAT, SP3,
ZSCAN12, TMEM242, PRMT2, SLC6A6, ZNF302, DNA2, METTL14, CNP, ENSG00000280893, PDPK1, FAHD2A, ENSG00000285505, GATA2, ARL6IP5, MRPS27, NSUN4, RCC2, CFLAR, CLDN1, AQP1, ENSG00000285791, PCGF5, UNC80, LRRN1, NME5,
COQ3, TENT2, ERMARD, CHURC1-FNTB, ZNF493, SLITRK3, RAD51AP1, ATP6V1G1, NSMAF, TMEM60, SH3BP5, NEURL1, TMPO, RTN3, TRIM33, ENSG00000272772, MAGEE1, CALCOCO1, TSHZ1, XRN2, WASL, PRKAR2B, H2AX, EN1, MAPRE3,
NUDT3, PLPPR4, UTRN, OSMR, WDR20, AFTPH, OAF, MAPRE1, WHAMM, SERP1, WWC3, TIMELESS, ARMCX5-GPRASP2, DUSP6, RPL9, RORA, UIMC1, HIRIP3, GABRE, MAP3K21, MTCH1, CDKN2AIP, MAU2, WDR17, MAST2,
TRIM44, C8orf76, BCS1L, CRY2, SLC12A7, SCYL1, MPRIP, DMC1, DCUN1D5, ACER3, UBXN7, ZNF680, ITGB1BP1, PNMA1, SMCHD1, FHL1, TOX3, FBXL7, TMEM225B, VAPA, CNOT8, ZFP1, EHF, VCAN, CLASP1,
CXCL8, SUPT7L, PRICKLE2, ABCC4, SPAG9, ZNF362, FANCA, HNRNPF, LCLAT1, TMEM33, AGO4, TLCD4, PDZD2, SPG7, PLEKHA1, ABI2, SEC23A, CREB3L2, PXDN, MOXD1, HAPLN1, CCDC93, POC1B, LOX, COPRS,
KIF14, SEMA3D, SIPA1L2, ZNF728, METTL23, JAKMIP3, TMEM39A, CMTR2, CAVIN3, INSIG2, ADSL, ZNF608, WRAP73, SORCS1, PALB2, BRCA2, NIPBL, HMGA2, USP7, USO1, RIPK1, APBB1, KIF5A, MCM4, PA2G4,
GRIN3A, HDAC4, SATB1, MLH1, CDC23, GPATCH1, HNRNPH3, KIF18A, ARL4C, STAB1, SMARCA2, FKBP3, MID1IP1, PLXDC2, RNASE4, RBP7, RAD54B, GPR160, JPH1, DDX54, SCN3A, ZC3H14, FASTKD2, EIF3B, CNEP1R1,
DYSF, GOLGA3, ABCA3, AHCTF1, RAB31, RASSF8, ITGAE, PSMB7, ZNF140, CTSF, BDP1, PCDHGA1, UCHL1, MRS2, SYT7, ECHS1, GRAMD1B, CLMP, RIN2, NFASC, RNF185, KCNJ11, CSMD1, TTC9, CCDC90B,
BHLHE22, BAZ2B, DDX52, U2AF1, MYCT1, PCDHGC4, CPLANE1, TIPE1, TM7SF2, HOOK1, ZIC5, SNAPC1, CPEB3, VRK3, OSBPL10, ENOPH1, CDK5R2, POF1B, CDAN1, HCFC2, ERH, TPP1, CDS2, DHX34, DDX20,
NADK2, ZFYVE28, HSD17B11, NSL1, MRPS31, NOMO1, BNC1, LOC122539214, ENSG00000262302, KCTD6, SIAE, KREMEN1, TYW3, SMC4, PHF1, MMADHC, ANAPC5, TANC1, CEP170, CEP192, FBXW11, GOT1, PAK1, COL4A3, PARK7,
CCDC6, TMEM35A, FGL2, GPR85, GBA3, ENSG00000259753, CNOT9, PLXNB1, LARP4, BRAP, HERC1, CRB1, MAP2, ZMIZ1, PALS2, PEAK1, VPS25, SAMD9, TTC28, CEP72, RLIM, CHIC1, DDX17, SOX1, MED17,
GLT8D1, MRC1, JADE3, RNF217, GNAQ, FIG4, MARVELD2, RTN1, PCNA, NPC1, PIP5K1A, KRI1, DRAXIN, NAV1, RNF169, JKAMP, TAF11, PLPPR1, RPAP1, TCAF1, ALAD, MAFG, SLC9A7, SBF2, USP42,
SLC35E4, MRAS, NEGR1, YPEL1, SMARCC2, POFUT1, ZNF738, FAM13B, MAP3K12, SPTLC1, ATXN7L3B, HCLS1, EPS15, ZNF654, PIGL, ATP10D, CACNA1S, DCAF1, KCNH7, VPS13A, PMVK, APOB, ITGA7, INCENP, TRIM28,
WDR35, PBX1, NAA50, PTBP1, DNAJA2, ZGRF1, FAM111B, FGA, SLC30A4, SYN2, HDAC3, VAMP8, PPME1, PCNX2, HNRNPA2B1, SLC25A11, OSBPL8, RNPEPL1, CFAP263, PCSK9, MTMR2, GNL1, SOS2, KIF2A, GATC,
TBCCD1, EIF5, WASF3, SAMD12, NAA35, CDKN1A, SRSF2, RAP2C, PLEKHA8, SLC16A14, AKAP7, SPECC1, VAT1, NELFCD, ADAM23, RANBP10, LEMD3, ARHGAP17, ATL1, TAF9B, ASB13, CUX2, FGF13, SELENOT, TRPV1,
MKRN1, ENSG00000286098, ZNF681, ZC3H7A, TUBGCP3, ZNF189, PCDHAC1, RETREG3, TMEM59L, SETD3, TK1, PXK, ZBTB41, ARHGAP30, SPON1, RCBTB2, IPMK, CNKSR2, RBM22, LRRC75B, METTL3, NNT, GIMAP5, ASB14, BEND4,
LRRK2, SAR1B, PHLPP2, SEC14L1, HERC3, ERAP1, SSBP1, ACACA, DNAAF2, LIN28B, SMIM8, KIAA1586, TRABD, TUBGCP6, METTL2B, UTY, GALK2, GMEB2, NDUFAF7, POU6F1, FAM135A, STRBP, PARP8, FOXP4, IGF2R,
WIPF2, ZNF100, THSD4, CEBPD, ZNF292, ZMPSTE24, PLCB3, GGT5, ENSG00000285854, CCDC120, ANGPTL5, SLC25A26, RALBP1, TMEM178B, POM121, SMARCD2, GARRE1, ZNF529, IFIT1B, UNC13B, LMO7, TENT4A, ITGAV, HECA, PTGS2,
GCLM, KIF9, CNOT6L, ZBTB1, STIL, TARS2, HDX, UBE2B, CFAP70, PURG, SREK1IP1, TPGS2, ENSG00000268083, UBE2V2, MTX2, ATP5MF-PTCD1, CSNK1G2, DGCR2, ENSG00000290180, CYB5R4, RNF152, CYCS, CCT8, ARHGAP10, USP11,
SMARCA1, ARFGEF1, PARG, SLC6A17, DCPH1, STXBP5L, CIP2A, PFDN1, TMEM196, LDLR, ENSG00000288000, CCN3, PRPF38A, CELSR2, WSB1, PICALM, TMEM54, ABCB9, KIF23, HTR1F, TRMT5, RPS23, HELZ, ERCC1, ERMP1,
RAB4A, NRXN3, SLC25A6, NUDT2, EFNA4-EFNA3, ENSG00000286165, SOCS2, NSG1, EPHA5, FBXL20, LRP5, KDM6B, ISG20L2, ATG7, PCDHA2, PPM1E, TUFM, SCG5, PSME4, QPCT, ATXN10, SPART, AAAS, ERMN, TOP3B,
HLA-E, ERCC5, HNRNPLL, SYMPK, S100A14, ATP1B2, GFM2, GSN, ITGBL1, CDH6, RBL1, FYTTD1, ZFAND6, CAMSAP2, VPS33B, ENSG00000196826, GGCX, TRIM8, NICN1, LRP8, ZFP14, EDN1, PANK2, UBQLN2, GSKIP,
ALDH6A1, MTMR12, RBM25, CNTN4, PYGB, CNTF, TMEM268, KDM3A, IDE, ENSG00000267561, TSEN15, MEIS2, TXN, CRTAC1, GLO1, SAFB2, PBK, PDE6B, EXOC8, MTUS1, FAM53B, PLAGL1, ACYP1, ABCA5, RASSF7,
RGS8, TLCD4-RWDD3, ENSG00000267168, SLC12A2, C2orf72, GPM6A, CEP85L, SNX19, ARHGAP21, ENSG00000203546, CNN3, VPS13B, NR4A1, PRKCB, ATP11B, PFKL, ARL6IP6, CPNE2, CHCHD7, PLXNB3, SLC16A2, ADAM10, THADA, CNIH1, RPN2,
CH25H, FAHD2B, ZHX3, PCDHA10, BAG1, IPO13, MYO16, ACOT9, BEND6, ANKHD1-EIF4EBP3, CBFA2T2, ZNF605, PLCL1, SEC24A, FEM1C, ZNF451, VCPIP1, EEF1AKMT2, RANBP9, NOL11, CXCL12, GALNT10, SDC3, BRINP2, ARMH3,
TMEM200C, ENSG00000111780, MGP, SIKE1, SQOR, PYGO1, TBC1D14, MMP2, GAD1, MGAT4C, SCML2, OGFOD2, VWA5B2, HDGFL2, LAMTOR3, MGA, TNRC6B, ZNF35, JAM2, ZNF780B, ENSG00000272617, ILF3, ENSG00000267120, UHRF1, TRAPPC2B,
PCDHA4, TMED9, CFAP298, DDX59, HSD17B7, MACROD2, COX7A2, SNCB, WDR53, EXTL1, HERC2, SCCPDH, BPNT2, ZNF354B, CDYL2, SAMD8, HNRNPUL2-BSCL2, JADE1, DTL, NOD2, CRTC1, SURF4, TAF4B, PTPN4, QPRT,
TNPO1, PSMC2, SNRPD2, DKK1, VEZT, PUS7, CDIP1, ATF7IP, KDM4B, RELN, NOTCH3, GALNT5, ZFP91-CNTF, PTCH1, ENSG00000268173, SCG3, GPR155, RARRES1, SLC25A33, TSR1, TMEM91, TRAFD1, NXPH1, ITGA11, EML5,
KDR, ZBTB14, NDUFC1, ZNF10, YAP1, PACS1, PSMD12, SOCS6, TRAPPC2, PHF20, ANGEL2, ZNF471, AGTPBP1, CIT, H2AC16, WDR45B, ZNF415, CNNM2, ZNF513, ZNF266, TSGA10, KLHL5, PRPF3, PRRC1, CAPN2,
CEP43, MAP2K2, SUMO2, KPNA3, PRDM4, MAGI3, RPL36A, BICD2, VLDLR, COL1A1, NFS1, SHISA5, CLIC1, ST6GAL2, CSNK1G3, NCEH1, MCM7, ASS1, AP3M1, HACD2, DTNA, ARL5B, RGS5, RWDD1, TIA1,
KCNJ6, CFAP97, OTUD1, GLI2, CALCRL, CHORDC1, SH2B3, FOXN3, SF3A3, COPS4, ERBB4, KRIT1, PAK1IP1, MAPKAPK5, BRIX1, EEF2, ARID4A, PMEPA1, NRCAM, TMC7, PDE8B, NEDD4, MCCC1, RNF145, LTA4H,
TKT, BHLHE41, TELO2, PTGFR, MED23, CLIP2, SNCA, ZZZ3, ZDHHC13, GFM1, GINM1, GET1, PPIG, PRKCD, SLTM, TRAPPC1, AMPH, ERGIC3, SEZ6L, ZNF550, TRA2B, PRR13, ENSG00000267699, STAT3, RBM24,
ZNF512, MPST, ZMAT1, KLHL27, TPRG1L, NLRP1, CFL2, NPTN, PUS3, CHD3, SLCO5A1, PGLS, DDX46, TMEM167A, INTS6L, SLC22A15, CNDP2, DCX, VSTM2A, RPL36, ABHD4, FAM117B, ANKRD50, KLHL2, USP24,
CCDC12, TMEM62, WIF1, ZNF436, MRPL30, PBLD, VRK2, ELOVL1, GOLM2, TMC6, CWF19L1, PCDHA8, ARAP2, DCLRE1C, MAN1A2, ENSG00000275163, NLGN3, C1QC, MYO5C, ZBTB9, DMTF1, SLC2A4, HNMT, RRAS, GPBP1L1,
PSD, TDRKH, ENSG00000257411, WDR89, ZNF675, CFAP20, BTBD8, TMEM120B, RFK, TXNDC16, SLC12A4, ZNF195, USP15, FCF1, ATP6V1H, TNR, NME6, INO80, SMG7, CDC42BPA, RAP2A, C3orf70, GIN1, PRKCQ, PCDHGA11,
LAPTM4B, CFAP47, PEMT, CKMT2, TBCK, PAAF1, PPP1R12A, PRDX6, G6PC3, APPBP2, SLC66A2, BCL2L2-PABPN1, ATG12, ABHD13, NOMO2, NAA30, RALGPS2, ALPK3, EGFL7, TPP2, PCSK1, SLC23A2, SULT4A1, GFOD1, FAM50B,
ARF6, B3GALT9, RBP1, TSC2, MANEA, KCNH8, ENSG00000124593, C11orf87, KCTD16, SYNE1, SIX1, SLC31A1, TMEM144, PRMT3, NAV2, SLC35G2, TK2, SERAC1, PRKACA, INSM1, KLF6, SECISBP2, ANKRD13A, MTCH2, RIMS1,
CAP1, TBCEL, DCLK1, YES1, UTP14C, THSD7B, MGME1, NUDT11, ATP5PD, ZNF697, ANKRD65, CAMKK2, DNAJC13, ENSG00000256646, TTN, YLPM1, CDCA4, ASCC3, IFT56, NFYC, CHRNA10, PCDHA3, REPS1, DNAH17, DNAJC6,
SMAP2, CHD6, PARL, SYN1, CNPY3, RICTOR, CCN5, EPHB2, CD163, ZNF224, ACSL3, GGPS1, COPS8, DCDC2, OGA, ZNF480, COBL, ACVRL1, MORF4L1, ENSG00000286235, CYB5R5, CALM2, EPG5, CIAO1, PALLD,
ZC3H18, ILDR2, ITGB2, ELAPOR2, TMEM125, GRM1, DHX57, SLC25A14, PDE4D, TENT4B, ITFG1, SERBP1, UQCR11, IGFLR1, ATP1A3, ZNF569, SMAD2, ARPP21, NARF, IDNK, PTCD3, TP53BP1, CTNNA3, GOLGA8S, STAMBP,
DORIP1, ZNF141, EID2B, ZNF236, GLRB, IFT81, SASH1, YWHAQ, ZER1, RARG, PTGFRN, SPOCK1, TESPA1, FSBP, PRKAA2, PRDM5, RNF157, ZNF610, B3GAT1, LRFN5, MAPKBP1, DNAH9, CHMP5, PDIA4, TBC1D12,
C4orf33, AUTS2, CDK5, GPCPD1, FSTL1, RASSF1, PUS7L, CHRM3, AFG2A, SKA2, MARCHF6, PIGG, PBX3, WASHC3, NKIRAS1, GDA, ZNF646, TSNAX, GBE1, DRC11L, RAB28, SREBF1, RCC1, GDAP2, ATP5F1A,
MZT1, DNM1L, PIP4P2, BTBD10, CYP26B1, CDO1, M6PR, PDS5A, MNT, PCYOX1, SLC1A2, KLHL18, C3, NAA25, CREG2, RRP36, TPRA1, BCLAF1, TMEM106A, CSMD3, BICDL1, IGDCC4, WDR59, CAPN7, ADD3,
EIF2AK4, ZBTB24, SLC2A13, BLTP3B, EPHB6, FBXL17, OPRL1, NELL1, DNAJB1, NUP35, NDUFA6, BIVM, MCMBP, SNAP23, APC, CNST, RBBP5, LANCL2, UCP2, GABARAP, SDHA, MINDY1, FANCL, MATN2, FBXW7,
LMAN1, TMEM170B, SCYL2, PPM1H, SEMA5A, EXOSC3, ASXL3, FOXA2, TMEM276, LMTK2, SUGP2, ADD1, ENSG00000251184, AFAP1, OSBPL11, RNASE6, SOX11, PRTG, NDUFV1, EMC7, ST8SIA6, ANXA5, DMXL1, DCTN6, DRAM2,
PAQR8, DENND6A, PLPP6, HSPA13, NCS1, ENSG00000261611, SEC61B, SAMHD1, ZNF268, PCDHB14, NCAN, USP33, FGF9, TMEM106B, ENPP4, TIMP3, STAM2, TRPC5, MBNL3, TRAF6, POMGNT1, FBN1, CENPC, EHBP1, PPP1R3C,
DCTN1, STMN2, ZNF703, CYFIP2, NDRG4, ZNF565, DERPC, F2R, EPHA6, ODF2L, PLS3, RAD54L2, RAB3GAP1, MAP4K5, PTPRT, CLINT1, SAV1, SLC16A9, VCPKMT, CYFIP1, PARD3, MMD, FBXO8, ESYT2, ABCA1,
CD9, SPRY1, SETD1A, TM9SF1, UBE3C, SCN1A, PNPT1, ZNF804B, IKBKB, CDKL5, PLEKHG3, GABRA2, TFRC, PCDHGA8, TMPRSS13, CTSH, RMI1, ANKRD1, TBC1D22B, SMOC1, NOC3L, UBXN1, TTYH2, MVK, SORL1,
PTCHD4, ITPR1, UTP15, RLF, LOC128031833, KLHL29, NDNF, KPNA5, FERMT1, DPP8, ZBTB43, DCN, ITGB3, DOK6, GIGYF2, XIAP, SPIN1, ALDH2, CSK, DNAJC5, SIN3B, LONRF2, POLB, MBLAC2, SLIT3,
CDC25C, NIPA1, RAB8A, PCDHGA4, GOLGA4, FKBP1B, DGKI, MTX3, MAG, ZFHX2, ABCD2, RPL13A, ACSF3, TSHZ2, ACSL6, KIF21A, SARAF, RRP15, LGALS8, FNBP1L, TUG1, MON1B, ZNF300, FOXRED1, PPP1R18,
THAP4, ATP5MC1, PCDHA13, CYB561A3, INSYN2B, TSC22D1, MYO1B, CBLB, PRR11, CIAO3, UNC50, MCTP1, MPV17L, PCNX4, SMIM43, RTTN, CP, ALG9, TSC1, PAPOLG, ZNF154, MAVS, ATR, BRIP1, AP3M2,
ZBTB11, TM4SF1, KIF1A, SPATA2, SLC5A3, RSBN1, POLA1, PELO, ZBTB18, TXNDC12, FOCAD, PERM1, SNX16, GDF11, OSBPL6, ZNF484, ILRUN, EVI2A, TMEM38B, KANSL2, LCA5, CDK7, SBNO1, NDRG3, EPHA7,
KALRN, TMEM87B, CRY1, BBIP1, CFAP44, PEX11B, CLCN5, ZRSR2, WIPI2, CHRDL1, GPAA1, DLX1, SLC25A24, PPID, RMP64, HYCC2, SEPTIN3, UHRF2, ASPNAT, EFEMP1, PPM1A, ENSG00000259529, POGLUT1, PCDHGB7, NECAP2,
TADA2A, STT3B, LINGO2, TPD52L2, ZNF34, MAGEL2, SKI, FKTN, STOML2, ALMS1, PCDHA12, SPSB1, SRSF10, TNS1, SAXO6, SMIM15, MTMR9, DBF4, FILIP1, RPAP3, TAB3, WTAP, COX15, POLH, CISD3,
GGA1, KCNJ2, FBXO21, RSF1, ENSG00000258539, FOLR2, PLOD3, GNE, PHETA2, ZNF852, PGAM4, ARPP19, AURKB, SNX27, PHF8, PLA2G1B, CUEDC1, WNT5A, VIRMA, PHTF2, DDX50, MYEF2, BAIAP3, PITPNM3, QRSL1,
SEL1L3, ENSG00000259171, LACC1, SLC7A2, ZFP28, LTV1, C6orf132, GJC2, HDHD2, ENTPD6, PITPNM2, KCNK1, RNGTT, ZNF426, CACUL1, RPS6KA3, RAD50, RAPGEF5, FAR1, PRLR, ENSG00000262304, RESF1, FTSJ3, WSB2, SKIC8,
PTPRG, KCTD10, ENSG00000255330, SAP30, SLITRK4, ALDH18A1, CASP6, LMBRD2, NCKAP5, BCL10, PPP4R4, VAMP4, ITPKB, MED8, PRELP, ODC1, BCAS1, NEK4, MTHFR, ENSG00000269533, FNTB, ZNF85, PCDH19, WDR74, UBE2L6,
AP5S1, ILK, RAB6A, GABBR2, GPR176, E2F7, ENSG00000241489, SH3D19, LRP12, DERL2, PNLIPRP1, JMY, TUBGCP2, SOX9, CTR9, TXNRD1, THAP12, TMEM65, YTHDC2, IKZF5, DGKB, APBB2, GALNT18, ZNF606, PRKG1,
ZNF615, IL12RB2, TMEM50B, ZNF737, ENSG00000285253, HIRA, ENSG00000267261, NBL1, TP53INP2, TACC1, PLEKHH2, HMOX1, ENSG00000282034, RABIF, PIGO, SUSD1, KTN1, PCDH11X, KIF4A, C7orf25, CCDC186, OPHN1, CADPS, ACSL5, WIPI1,
TGFBR2, EIF3F, LBR, XPO5, BAZ1B, TCF3, ZNF506, SMIM48, ACAP2, PEX19, RFT1, EIF2A, EHMT2, MTREX, PRMT1, RFX3, NCOA4, SNAP91, NFXL1, PIEZO2, RAB6C, SUV39H2, TMEM179B, PCDHGA5, ITGA5,
CPOX, MSANTD7, TCF4, VPS33A, SNRNP48, MTMR10, LSM14A, P3R3URF-PIK3R3, PXMP4, ENSG00000260729, ZDHHC5, AP4E1, FREM2, MEGF11, ENSG00000255439, ENSG00000283201, ARSI, C22orf39, SMC2, SELENOF, SLX4IP, THBS1, NLGN4Y, SEPTIN4, GOLGA7,
CTNND2, KCTD21, MFF, LRRC7, LPL, CIPC, ST6GAL1, SLC9A6, KLHDC2, ROBO1, UEVLD, LRP2, ENSG00000286192, CELSR1, CENPV, SLC25A46, NRF1, SH3GLB2, ANAPC4, LENG8, PPP2R5A, SHOX2, UBE2K, MPND, ENSG00000285000,
POLR2M, FAR2, MMD2, LONP1, ZDHHC23, MED12L, PSMC6, ESF1, TARS1, CAPN1, CUL4A, UBE2Z, EFR3A, SLC35B4, ABHD11, DIS3L, LIPM, FAM131B, BEGAIN, WDR5B, BTG2, NTRK2, PAPSS1, PLEKHH1, MYO9A,
SULF1, CASTOR2, RHOT1, PDGFRA, XKR4, ZNF23, HARS2, CLVS2, HMGN5, PSMF1, TMEM184A, ANKRD28, ADAMTS4, PDXK, RNF19B, VPS13C, KLHL36, NUDT17, STARD7, RPS10-NUDT3, CAMKK1, CDIPT, RBM27-POU4F3, BTBD6, ELMOD2,
FAM76A, C8orf88, XPR1, TP53BP2, KRT222, ALG12, GPR4, COG4, TMEM101, ICE2, COPB1, MARCHF8, IQSEC1, BCOR, BTG3, RIOK2, BCAT2, COLEC12, BHLHE40, PIP4K2B, NWD2, SMAGP, OCRL, ENSG00000277971, RASA2
